Organism: Homo sapiens
Source: Enrichr library Azimuth 2023
Set type: marker genes of a cell type
Resource: https://azimuth.hubmapconsortium.org/

Genes (9):
- FCRL5 (Fc receptor like 5)
- FCER2 (Fc epsilon receptor II)
- PAX5 (paired box 5)
- ARHGAP24 (Rho GTPase activating protein 24)
- FCRL1 (Fc receptor like 1)
- HLA-DOB (major histocompatibility complex, class II, DO beta)
- CD19 (CD19 molecule)
- CD22 (CD22 molecule)
- FCRLA (Fc receptor like A)

Set: Bone Marrow-L2-Naive B
